Organism: Caenorhabditis elegans
Source: WormBase development annotations

Genes expressed at this stage: WBPaper00040986 (39):
aptf-4, B0310.2, die-1, dve-1, egl-27, end-3, eor-1, F16B12.6, F38C2.7, his-72, hlh-1, hlh-26, hmg-11, hnd-1, hsp-3, lin-13, lsy-27, med-2, mml-1, nhr-2, nhr-25, nhr-57, pal-1, pes-1, pha-4,
ref-1, sdc-2, sdz-28, sdz-38, sea-1, skr-8, sma-9, tbx-11, tbx-35, tbx-37, tbx-38, tbx-8, tps-2, ZK185.1

Life stage: 125 min post first-cleavage Ce
The time period encompassing the 125th minute post first cleavage at 20 Centigrade with respect to Sulston's lineage tree.
Identifier: WBls:0000236
Parent terms: is a occurrent; is a C. elegans life stage occurring during gastrulation; part of gastrulating embryo Ce
